Relations of Homo sapiens ANKRD35 in curated interaction databases, through Pathway Commons

ANKRD35 interacts with CACNA1C (IntAct/BioGRID) [PMID 21653829]; CIT (BioGRID) [PMID 31586073]; CTNNB1 (BioGRID) [PMID 27684187]; KIF20A (BioGRID) [PMID 31586073]; PRC1 (BioGRID) [PMID 31586073]; SHANK3 (IntAct/BioGRID) [PMID 21653829]; SRPK2 (BioGRID) [PMID 26167880]; TSC1 (IntAct/BioGRID) [PMID 21653829]; TSC2 (IntAct/BioGRID) [PMID 21653829]; VIM (IntAct/BioGRID) [PMID 21900206]; ZRANB1 (BioGRID) [PMID 35944360].